Organism: Homo sapiens
Source: Enrichr library GO Molecular Function 2026
Set type: genes annotated to a Gene Ontology molecular function
Resource: http://www.geneontology.org/

Genes (9):
- ABCC9 (ATP binding cassette subfamily C member 9)
- AKAP9 (A-kinase anchoring protein 9)
- AKT1 (AKT serine/threonine kinase 1)
- ANK2 (ankyrin 2)
- FHL1 (four and a half LIM domains 1)
- LRRC26 (leucine rich repeat containing 26)
- LRRC38 (leucine rich repeat containing 38)
- LRRC52 (leucine rich repeat containing 52)
- LRRC55 (leucine rich repeat containing 55)

Gene set: Potassium Channel Activator Activity (GO:0099104)
